# hsa-miR-208a

Organism: Homo sapiens
Source: Harmonizome dataset TargetScan Predicted Conserved microRNA Targets
Set type: microRNA
Association: target gene-microRNA associations predicted using conserved miRNA seed sequences
Measurement: association by computational motif search

microRNA 208a. microRNAs (miRNAs) are short (20-24 nt) non-coding RNAs that are involved in post-transcriptional regulation of gene expression in multicellular organisms by affecting both the stability and translation of mRNAs. miRNAs are transcribed by RNA polymerase II as part of capped and polyadenylated primary transcripts (pri-miRNAs) that can be either protein-coding or non-coding. The primary transcript is cleaved by the Drosha ribonuclease III enzyme to produce an approximately 70-nt stem-loop precursor miRNA (pre-miRNA), which is further cleaved by the cytoplasmic Dicer ribonuclease to generate the mature miRNA and antisense miRNA star (miRNA*) products. The mature miRNA is incorporated into a RNA-induced silencing complex (RISC), which recognizes target mRNAs through imperfect base pairing with the miRNA and most commonly results in translational inhibition or destabilization of the target mRNA. The RefSeq represents the predicted microRNA stem-loop. [provided by RefSeq, Sep 2009] (NCBI Entrez Gene Database, 406990)

Genes (182):
DDX5, CHD9, CSNK2A2, MTF2, NLK, MED13, DLD, ETS1, USP47, ZNF516, CBX1, DCAF12, PIM1, QKI, FNIP2, SECISBP2L, CISD2, FNIP1, TMBIM6, REEP1, RNF145, FAXC, ARGLU1, PHLDA2, LRRTM1,
NAP1L1, RAB5C, CDKN1A, SOX5, PTPRG, EIF4G2, EYA4, NAV2, UTP18, RANBP9, SHISA6, PHF21B, HP1BP3, APC, MTMR3, SOX6, ANKRD40, RFX7, SOS2, GLYR1, EDAR, GABRA1, PDCD4, BHLHE41, ASB7,
CDCA4, BPHL, VCPIP1, TRIM67, PDE10A, ARHGAP23, MICOS10, SNX13, MYCBP, KCNN3, SLC41A1, PABPN1L, CCDC71L, AHCYL1, ARID2, RHOBTB3, LRP6, GATA4, PPP3CB, ILF3, POGZ, FAM110B, LRRC8A, NRIP1, SLC30A4,
HIC2, PACS2, EPHA5, CDH2, EIF4E3, EPHA3, LCOR, KIF5B, CDK14, TESK2, FNDC3A, DDX3X, ANKRD13C, GPBP1, SH2D5, CEMIP2, PTAR1, FZD8, SCRN1, SLAIN2, DSG2, HNRNPC, VAV3, DYNLT1, FAM168B,
RAB22A, KDM7A, SH3BGRL3, CMIP, PTBP2, ZSWIM6, ATRN, NOCT, SCN2B, PPP2R2C, LRCH2, RIMS1, KLHL42, IRS2, EEA1, COLQ, HDAC4, TBC1D22B, MYH10, TSPAN12, MYEF2, TCF12, SIX1, SP3, SATB1,
PPM1D, KPNA3, H3-3B, HOOK3, AAK1, UBN2, PTPDC1, CELSR1, RBMS3, SNRK, E2F1, MICU3, ZEB2, EFNB1, PIP5K1C, HAPSTR1, TSPAN3, NOVA1, SYAP1, ARID5B, FOXP2, USP24, TSHZ2, EDNRB, MTX3,
KCNQ5, PRKAR1A, EBF1, DYRK2, EML4, CDC27, MEIS1, ZNF24, PCDH7, SCN4A, GXYLT1, COL4A3, NR2C2, SRCIN1, CLYBL, IKZF2, SLC24A2, PURB, BNC2, BCL11B, EPM2AIP1, FEM1C, TACC1, FZD4, MAP3K2,
EIF5, CREBZF, CSNK1G1, BTG1, TRIM13, RAB8B, ENAH

Link: http://www.targetscan.org/cgi-bin/targetscan/vert_70/targetscan.cgi?mirg=hsa-miR-208a
